GO term: glucose homeostasis
Species: Rattus norvegicus
Database: Gene Ontology annotations
Description: Any process involved in the maintenance of an internal steady state of glucose within an organism or cell.
Identifier: GO:0042593
Parent terms: is a carbohydrate homeostasis
Child terms with annotated genes: intracellular glucose homeostasis (184)
Aspect: biological process
Evidence codes: IBA biological aspect of ancestor; IC inferred by curator; IDA direct assay; IEA electronic annotation; IMP mutant phenotype; ISO sequence orthology; ISS sequence or structural similarity

Genes annotated directly (16):
- Rab13 (RAB13, member RAS oncogene family): involved in, IC PMID:21041651
- Selenot (selenoprotein T): acts upstream of or within, ISO | involved in, ISS
- Ins1 (insulin 1): involved in, IBA
- Rfx6 (regulatory factor X, 6): involved in, IBA; IEA; ISO
- Ins2 (insulin 2): acts upstream of or within, ISO | involved in, IBA; ISO
- Adgrf5 (adhesion G protein-coupled receptor F5): acts upstream of or within, ISO | involved in, IBA
- Cebpa (CCAAT/enhancer binding protein alpha): involved in, ISS; IEA
- Rab8a (RAB8A, member RAS oncogene family): involved in, IC PMID:21041651
- Adra2a (adrenoceptor alpha 2A): involved in, IMP PMID:19965390; IEA; ISO
- Insr (insulin receptor): involved in, IBA; ISO
- Fbn1 (fibrillin 1): involved in, IBA; ISO
- Met (MET proto-oncogene, receptor tyrosine kinase): acts upstream of or within, ISO | involved in, IEA
- Pck1 (phosphoenolpyruvate carboxykinase 1): involved in, IDA PMID:4186849
- Mup4l1 (major urinary protein 4 like 1): involved in, ISS
- Stk11 (serine/threonine kinase 11): involved in, IEA; ISS; ISO
- Hectd4 (HECT domain E3 ubiquitin protein ligase 4): involved in, IBA; ISO

Genes annotated directly: acts upstream of or within, ISO (64):
Adipoq, Adra1b, Akt1, Alms1, Ankrd26, Aspscr1, Becn2, Bhlha15, Blvra, C1qtnf3, Cacna1a, Cacna1c, Cacna1e, Cav3, Ccdc186, Cdkn2a, Cnr1, Cp, Csmd1, Csrp3, Cyb5r4, Dbh, Dhps, Dmxl2, Ero1b,
Fabp5, Fosl2, Foxa1, Foxo1, Foxo3, Gk, Gpi, Gpr21, Gpr39, Gprc5b, Hif1a, Hmga1, Ier3ip1, Igfbp5, Lep, Mbd5, Ncoa5, Ncor2, Nucks1, Pde3b, Pdx1, Pfkm, Plscr3, Pomc, Ppp1r3g,
Prcp, Ptch1, Ptpn11, Rbm4, Rmi1, Sesn2, Sgcb, Sidt2, Spop, Sstr5, Stxbp5l, Sucnr1, Vgf, Xbp1

Genes annotated directly: involved in, IEA; ISO (12):
- Slc16a1 (solute carrier family 16 member 1)
- Wfs1 (wolframin ER transmembrane glycoprotein)
- Rbp4 (retinol binding protein 4)
- Or4m1 (olfactory receptor family 4 subfamily M member 1)
- Adipor1 (adiponectin receptor 1)
- Mtnr1b (melatonin receptor 1B)
- Trpv4 (transient receptor potential cation channel, subfamily V, member 4)
- Klf7 (KLF transcription factor 7)
- Adipor2 (adiponectin receptor 2)
- Guca2b (guanylate cyclase activator 2B)
- Sirt6 (sirtuin 6)
- Mcu (mitochondrial calcium uniporter)

Genes annotated directly: involved in, ISO (20):
Dusp29, Slc37a4, Ccn4, Pik3cg, Pparg, Bace2, Enpp1, Sox4, Mlxipl, Hnf4a, Ptprj, Phkb, Oas1a, Pax6, Rraga, Pygl, Nr1h4, Ffar3, Neurod1, Gpr142

Genes annotated directly: involved in, ISS; ISO (20):
Prkaa2, Alox5, Adissp, Cry1, Cry2, Gcgr, Fgfr4, Park7, Bglap, Cmklr2, Crtc2, Pdk4, Gcg, Ptpn2, Rps6, Adcy8, Ngfr, Lepr, Tsc22d4, Pdk2

Genes annotated directly: acts upstream of or within, ISO | involved in, ISO (4):
- Obp2a (odorant binding protein 2A)
- Slc2a4 (solute carrier family 2 member 4)
- Inpp5k (inositol polyphosphate-5-phosphatase K)
- Sesn3 (sestrin 3)

Genes annotated directly: involved in, ISS; IEA; ISO (7):
- Ffar2 (free fatty acid receptor 2)
- Appl2 (adaptor protein, phosphotyrosine interacting with PH domain and leucine zipper 2)
- Mustn1 (musculoskeletal, embryonic nuclear protein 1)
- Slc8b1 (solute carrier family 8 member B1)
- Kcnb1 (potassium voltage-gated channel subfamily B member 1)
- Prkaa1 (protein kinase AMP-activated catalytic subunit alpha 1)
- Hcrtr2 (hypocretin receptor 2)

Genes annotated directly: acts upstream of or within, ISO | involved in, IEA; ISO (4):
- Rph3al (rabphilin 3A-like (without C2 domains))
- Tcf7l2 (transcription factor 7 like 2)
- G6pc1 (glucose-6-phosphatase catalytic subunit 1)
- Hnf1a (HNF1 homeobox A)

Genes annotated directly: acts upstream of or within, ISO | involved in, ISS; ISO (5):
Gck Il6 Ffar1 Bad Stat3

Shown not to apply (1):
- Slc30a8 (solute carrier family 30 member 8): involved in, ISO

Further genes annotated to more specific terms (157):
Aacs, Abcc8, Ace, Ager, Ang2, Apoc3, Aqp4, Arrb1, Atf2, Bcl2, Brd4, Cartpt, Casr, Ccl2, Ccn2, Cga, Cltrn, Cma1, Col1a1, Cpb2, Cpe, Cyba, Cyp19a1, Cyp7a1, Dicer1,
Endog, Ep300, Ern1, Fgf21, Fis1, Fn1, Foxa2, Foxa3, Foxk1, Foxk2, Fshb, Fshr, Gas6, Gata4, Gckr, Gclc, Gclm, Ghrhr, Gjb6, Glcci1, Glrx, Gnas, Gper1, Gpx1, Grik5,
Grk2, Hk1, Hk2, Hk3, Hkdc1, Hnrnpk, Hsd3b1, Icam1, Igf1, Igf1r, Il1b, Il1r1, Irs2, Kat5, Kcnj11, Klf15, Lgals1, Lin28a, Lrrc8a, Lrrc8d, Mef2a, Mef2c, Men1, Mfn1, Mfn2,
Mir125a, Mir130a, Mir146a, Mir16-2, Mir192, Mir200a, Mir21, Mir221, Mir222, Mir27a, Mir320a, Mir337, Mir410, Mir532, Mrgpre, Myc, Myt1, Ncf1, Nme1, Nme2, Nppa, Nptx1, Nr1d1, Ogt, Opa1,
Oprk1, Pax2, Pck2, Pik3ca, Pik3r1, Pik3r2, Plau, Polg, Ppargc1a, Ppp2ca, Ppp3ca, Prkaca, Ptger4, Ptprn, Ptprn2, Rab11b, Rab11fip2, Rab11fip5, Rab34, Rack1, Raf1, Rnf146, Rptor, Serpine1, Serpinf1,
Sin3a, Sirt1, Slc12a6, Slc12a7, Slc29a1, Slc39a14, Smad2, Smad3, Smad4, Smarca4, Srf, Star, Stxbp3, Syt13, Syt4, Tcam1, Tgfb1, Tgs1, Th, Tjp1, Tra2b, Trem2, Twnk, Txn1, Ucp2,
Unc13b, Usf1, Usf2, Vcam1, Wdr35, Zbtb20, Zfp236
